# ciliary dyskinesia, primary, 53

Organism: Homo sapiens
Source: GenCC gene-disease validity submissions

Genes (1):
- CLXN (calaxin): strong (autosomal recessive, ClinGen) PMID:23715323 PMID:31286071; strong (autosomal recessive, PanelApp Australia) PMID:36727596

Identifier: MONDO:0957991
